Organism: Homo sapiens
Source: GenCC gene-disease validity submissions

Genes (1):
- POMGNT1 (protein O-linked mannose N-acetylglucosaminyltransferase 1 (beta 1,2-)): definitive (autosomal recessive, Ambry Genetics); strong (autosomal recessive, Genomics England PanelApp); strong (autosomal recessive, Labcorp Genetics (formerly Invitae)) PMID:253280 PMID:613151; definitive (autosomal recessive, G2P) PMID:11709191 PMID:12588800

Disease: muscular dystrophy-dystroglycanopathy (congenital with brain and eye anomalies), type A3
Identifier: MONDO:0009667
